chloroplast starch grain
Arabidopsis thaliana, Gene Ontology annotations

Plant storage body for amylose and amylopectin, 1-100um in diameter, and located in chloroplasts. Also contains small amounts of enzymes, amino acids, lipids and nucleic acids. The shape of the grain varies widely amongst species, but is often spherical or disk-shaped.

Identifier: GO:0009569
Synonyms: chloroplast starch granule
Parent terms: is a starch grain; part of chloroplast
Aspect: cellular component
Evidence codes: IBA biological aspect of ancestor; IDA direct assay

Genes annotated directly (6):
- AT5G39790 (PROTEIN TARGETING TO STARCH (PTST)): is active in, IDA PMID:31694903; IBA | located in, IDA PMID:25710501
- LSF1 (uncharacterized protein): located in, IDA PMID:20018601
- SNF4 (sucrose nonfermenting-like protein): located in, IDA PMID:30003611
- ISA3 (isoamylase 3): located in, IDA PMID:16495218
- AT2G28060 (5'-AMP-activated protein kinase beta-2 subunit protein): located in, IDA PMID:30003611
- GBSS1 (UDP-Glycosyltransferase superfamily protein): is active in, IBA | located in, IDA PMID:25710501
